Organism: Homo sapiens
Source: Enrichr library BioPlex 2017
Set type: proteins that physically interact with the named protein or belong to its complex
Resource: http://bioplex.hms.harvard.edu/

Genes (12):
- ACTBL2 (actin beta like 2)
- AHNAK (AHNAK nucleoprotein)
- ATP5F1B (ATP synthase F1 subunit beta)
- CCNY (cyclin Y)
- MT-CO1 (mitochondrially encoded cytochrome c oxidase I)
- NRAS (NRAS proto-oncogene, GTPase)
- PAG1 (phosphoprotein membrane anchor with glycosphingolipid microdomains 1)
- STX4 (syntaxin 4)
- STXBP3 (syntaxin binding protein 3)
- TSPAN3 (tetraspanin 3)
- TSPAN6 (tetraspanin 6)
- TTYH3 (tweety family member 3)

Gene set: GPR141
